Organism: Homo sapiens
Source: miEAA, miRTarBase mature

microRNAs (21):
- hsa-miR-3610
- hsa-miR-877-3p
- hsa-miR-16-5p
- hsa-miR-548e-5p
- hsa-miR-103a-3p
- hsa-miR-6838-5p
- hsa-miR-424-5p
- hsa-miR-877-5p
- hsa-miR-299-3p
- hsa-miR-124-3p
- hsa-miR-497-5p
- hsa-miR-195-5p
- hsa-miR-4657
- hsa-miR-144-3p
- hsa-miR-425-5p
- hsa-miR-15b-5p
- hsa-miR-4491
- hsa-miR-891a-3p
- hsa-miR-3688-5p
- hsa-miR-15a-5p
- hsa-miR-3148

microRNA set: FAM122B
